Organism: Drosophila melanogaster
Source: Alliance of Genome Resources disease annotations
Evidence codes: IEA electronic annotation

Associated genes (21):
- Spn43Ad (Serpin 43Ad): implicated via orthology, IEA based on Serpini1 (Mmu)
- Spn88Ea (Serpin 88Ea): implicated via orthology, IEA based on SERPINB7 (Hsa)
- nec (necrotic): implicated via orthology, IEA based on SERPINB7 (Hsa), Serpini1 (Mmu)
- Spn42De (Serpin 42De): implicated via orthology, IEA based on SERPINI1 (Hsa), Serpini1 (Mmu)
- Spn75F (Serpin 75F): implicated via orthology, IEA based on srp-2 (Cel)
- Spn42Dd (Serpin 42Dd): implicated via orthology, IEA based on SERPINB7 (Hsa), srp-2 (Cel)
- Spn43Aa (Serpin 43Aa): implicated via orthology, IEA based on SERPINB7 (Hsa), Serpini1 (Mmu)
- Spn28Da (Serpin 28Da): implicated via orthology, IEA based on SERPINB7 (Hsa)
- Spn42Dc (Serpin 42Dc): implicated via orthology, IEA based on SERPINB7 (Hsa), SERPINI1 (Hsa)
- Spn38F (Serpin 38F): implicated via orthology, IEA based on SERPINB7 (Hsa)
- Spn42Db (Serpin 42Db): implicated via orthology, IEA based on SERPINI1 (Hsa), Serpini1 (Mmu), srp-2 (Cel)
- Spn27A (Serpin 27A): implicated via orthology, IEA based on SERPINB7 (Hsa)
- Spn28F (Serpin 28F): implicated via orthology, IEA based on SERPINB7 (Hsa)
- Spn53F (Serpin 53F): implicated via orthology, IEA based on SERPINB7 (Hsa)
- Spn31A (Serpin 31A): implicated via orthology, IEA based on SERPINB7 (Hsa), srp-2 (Cel)
- Spn88Eb (Serpin 88Eb): implicated via orthology, IEA based on SERPINB7 (Hsa)
- Spn28B (Serpin 28B): implicated via orthology, IEA based on SERPINB7 (Hsa)
- Spn42Da (Serpin 42Da): implicated via orthology, IEA based on SERPINI1 (Hsa), Serpini1 (Mmu)
- Spn43Ab (Serpin 43Ab): implicated via orthology, IEA based on SERPINI1 (Hsa), Serpini1 (Mmu)
- Spn47C (Serpin 47C): implicated via orthology, IEA based on SERPINB7 (Hsa), srp-2 (Cel)
- Spn28Db (Serpin 28Db): implicated via orthology, IEA based on SERPINB7 (Hsa)

Disease: familial encephalopathy with neuroserpin inclusion bodies
A neurodegenerative disease that is characterized by intraneuronal inclusions of mutant neuroserpin resulting in progressive encephalopathy, dementia and seizures and has material basis in a mutation in the SERPINI1 gene inherited in an in autosomal dominant pattern.
Identifier: DOID:0050831
Synonyms: familial dementia with neuroserpin inclusion bodies; familial encephalopathy with Collins bodies; FENIB; SERPINI1-related disorder
Parent terms: is a autosomal dominant disease; is a Nervous System Heredodegenerative Disorders; is a Myoclonic Epilepsies
